Organism: Homo sapiens
Source: DisGeNET, curated associations
Class: Neoplastic Process

Associated genes (100):
- TP53 (tumor protein p53): score 0.50; CTD; 1 papers
- NOTCH1 (notch receptor 1): score 0.44; CTD; 1 papers
- PIK3CA (phosphatidylinositol-4,5-bisphosphate 3-kinase catalytic subunit alpha): score 0.42; CTD; 1 papers
- CREBBP (CREB binding lysine acetyltransferase): score 0.40; CTD; 1 papers
- HRAS (HRas proto-oncogene, GTPase): score 0.40; CTD; 1 papers
- MYB (MYB proto-oncogene, transcription factor): score 0.40; CTD; 2 papers
- MYBL1 (MYB proto-oncogene like 1): score 0.40; CTD; 1 papers
- NFIB (nuclear factor I B): score 0.40; CTD; 1 papers
- BCOR (BCL6 corepressor): score 0.40; CTD; 1 papers
- FBXW7 (F-box and WD repeat domain containing 7): score 0.40; CTD; 1 papers
- CDH1 (cadherin 1): score 0.34; CTD; 1 papers
- CCND1 (cyclin D1): score 0.33; CTD; 1 papers
- PTEN (phosphatase and tensin homolog): score 0.33; CTD; 1 papers
- AQP1 (aquaporin 1 (Colton blood group)): score 0.31; CTD; 1 papers
- ATM (ATM serine/threonine kinase): score 0.31; CTD; 1 papers
- BRCA1 (BRCA1 DNA repair associated): score 0.31; CTD; 1 papers
- DAPK1 (death associated protein kinase 1): score 0.31; CTD; 1 papers
- IGFBP2 (insulin like growth factor binding protein 2): score 0.31; CTD; 1 papers
- SOX4 (SRY-box transcription factor 4): score 0.31; CTD; 1 papers
- JAG1 (jagged canonical Notch ligand 1): score 0.30; CTD; 1 papers
- ATRX (ATRX chromatin remodeler): score 0.30; CTD; 1 papers
- VCAN (versican): score 0.30; CTD; 1 papers
- MARK2 (microtubule affinity regulating kinase 2): score 0.30; CTD; 1 papers
- EN1 (engrailed homeobox 1): score 0.30; CTD; 1 papers
- EP300 (EP300 lysine acetyltransferase): score 0.30; CTD; 1 papers
- FANCA (FA complementation group A): score 0.30; CTD; 1 papers
- FAT1 (FAT atypical cadherin 1): score 0.30; CTD; 1 papers
- FGFR4 (fibroblast growth factor receptor 4): score 0.30; CTD; 1 papers
- FOXO3 (forkhead box O3): score 0.30; CTD; 1 papers
- GAS2 (growth arrest specific 2): score 0.30; CTD; 1 papers
- GAS6 (growth arrest specific 6): score 0.30; CTD; 1 papers
- GUCY1A1 (guanylate cyclase 1 soluble subunit alpha 1): score 0.30; CTD; 1 papers
- H1-4 (H1.4 linker histone, cluster member): score 0.30; CTD; 1 papers
- INSRR (insulin receptor related receptor): score 0.30; CTD; 1 papers
- ITGB4 (integrin subunit beta 4): score 0.30; CTD; 1 papers
- KRT5 (keratin 5): score 0.30; CTD; 1 papers
- KRT15 (keratin 15): score 0.30; CTD; 1 papers
- MARCKS (myristoylated alanine rich protein kinase C substrate): score 0.30; CTD; 1 papers
- MYCN (MYCN proto-oncogene, bHLH transcription factor): score 0.30; CTD; 1 papers
- PDZK1 (PDZ domain containing 1): score 0.30; CTD; 1 papers
- SERPINF1 (serpin family F member 1): score 0.30; CTD; 1 papers
- PRKDC (protein kinase, DNA-activated, catalytic subunit): score 0.30; CTD; 1 papers
- MAP2K2 (mitogen-activated protein kinase kinase 2): score 0.30; CTD; 1 papers
- PYGB (glycogen phosphorylase B): score 0.30; CTD; 1 papers
- ST3GAL4 (ST3 beta-galactoside alpha-2,3-sialyltransferase 4): score 0.30; CTD; 1 papers
- SMARCA2 (SWI/SNF related BAF chromatin remodeling complex subunit ATPase 2): score 0.30; CTD; 1 papers
- SMARCE1 (SWI/SNF related BAF chromatin remodeling complex subunit E1): score 0.30; CTD; 1 papers
- SON (SON DNA and RNA binding protein): score 0.30; CTD; 1 papers
- SOX11 (SRY-box transcription factor 11): score 0.30; CTD; 1 papers
- TOP2A (DNA topoisomerase II alpha): score 0.30; CTD; 1 papers
- KDM6A (lysine demethylase 6A): score 0.30; CTD; 1 papers
- KAT6A (lysine acetyltransferase 6A): score 0.30; CTD; 1 papers
- SMC1A (structural maintenance of chromosomes 1A): score 0.30; CTD; 1 papers
- ARID1A (AT-rich interaction domain 1A): score 0.30; CTD; 1 papers
- H2AC16 (H2A clustered histone 16): score 0.30; CTD; 1 papers
- FGF16 (fibroblast growth factor 16): score 0.30; CTD; 1 papers
- MAGI1 (membrane associated guanylate kinase, WW and PDZ domain containing 1): score 0.30; CTD; 1 papers
- HOMER3 (homer scaffold protein 3): score 0.30; CTD; 1 papers
- ESPL1 (extra spindle pole bodies like 1, separase): score 0.30; CTD; 1 papers
- MAGI2 (membrane associated guanylate kinase, WW and PDZ domain containing 2): score 0.30; CTD; 1 papers
- TLK1 (tousled like kinase 1): score 0.30; CTD; 1 papers
- SRCAP (Snf2 related CREBBP activator protein): score 0.30; CTD; 1 papers
- MORF4L1 (mortality factor 4 like 1): score 0.30; CTD; 1 papers
- KDM6B (lysine demethylase 6B): score 0.30; CTD; 1 papers
- MLC1 (modulator of VRAC current 1): score 0.30; CTD; 1 papers
- DTX4 (deltex E3 ubiquitin ligase 4): score 0.30; CTD; 1 papers
- MGA (MAX dimerization protein MGA): score 0.30; CTD; 1 papers
- RBFOX2 (RNA binding fox-1 homolog 2): score 0.30; CTD; 1 papers
- ZIM2 (zinc finger imprinted 2): score 0.30; CTD; 1 papers
- BRD1 (bromodomain containing 1): score 0.30; CTD; 1 papers
- MYCBP (MYC binding protein): score 0.30; CTD; 1 papers
- CNTN6 (contactin 6): score 0.30; CTD; 1 papers
- PCSK1N (proprotein convertase subtilisin/kexin type 1 inhibitor): score 0.30; CTD; 1 papers
- SETD2 (SET domain containing 2, histone lysine methyltransferase): score 0.30; CTD; 1 papers
- UHRF1 (ubiquitin like with PHD and ring finger domains 1): score 0.30; CTD; 1 papers
- IRX4 (iroquois homeobox 4): score 0.30; CTD; 1 papers
- ISYNA1 (inositol-3-phosphate synthase 1): score 0.30; CTD; 1 papers
- DTL (denticleless E3 ubiquitin protein ligase adapter): score 0.30; CTD; 1 papers
- GINS2 (GINS complex subunit 2): score 0.30; CTD; 1 papers
- ARID4B (AT-rich interaction domain 4B): score 0.30; CTD; 1 papers
- BCL11A (BCL11 transcription factor A): score 0.30; CTD; 1 papers
- STAG3L1 (STAG3 cohesin complex component like 1 (pseudogene)): score 0.30; CTD; 1 papers
- MIER2 (MIER family member 2): score 0.30; CTD; 1 papers
- IL17RD (interleukin 17 receptor D): score 0.30; CTD; 1 papers
- MAML3 (mastermind like transcriptional coactivator 3): score 0.30; CTD; 1 papers
- CMTR2 (cap methyltransferase 2): score 0.30; CTD; 1 papers
- ERBIN (erbb2 interacting protein): score 0.30; CTD; 1 papers
- SLC24A3 (solute carrier family 24 member 3): score 0.30; CTD; 1 papers
- KMT2C (lysine methyltransferase 2C): score 0.30; CTD; 1 papers
- BCORL1 (BCL6 corepressor like 1): score 0.30; CTD; 1 papers
- NSD1 (nuclear receptor binding SET domain protein 1): score 0.30; CTD; 1 papers
- EFHD1 (EF-hand domain family member D1): score 0.30; CTD; 1 papers
- WNT5B (Wnt family member 5B): score 0.30; CTD; 1 papers
- NETO2 (neuropilin and tolloid like 2): score 0.30; CTD; 1 papers
- ARID5B (AT-rich interaction domain 5B): score 0.30; CTD; 1 papers
- FOXP2 (forkhead box P2): score 0.30; CTD; 1 papers
- JMJD1C (jumonji domain containing 1C): score 0.30; CTD; 1 papers
- ASPM (assembly factor for spindle microtubules): score 0.30; CTD; 1 papers
- KANSL1 (KAT8 regulatory NSL complex subunit 1): score 0.30; CTD; 1 papers
- XAGE1A (X antigen family member 1A): score 0.30; CTD; 1 papers

Disease: Adenoid Cystic Carcinoma
UMLS: C0010606
